# MS

Organism: Caenorhabditis briggsae
Source: WormBase anatomy annotations

Embryonic founder cell

Genes expressed here (1):
- Cbr-pop-1 (Protein CBR-POP-1): WBPaper00032323

Identifier: WBbt:0004458
Parent terms: is a embryonic cell
